Organism: Homo sapiens
Source: GenCC gene-disease validity submissions

Genes (1):
- ACD (ACD shelterin complex subunit and telomerase recruitment factor): strong (autosomal recessive, Labcorp Genetics (formerly Invitae)) PMID:20493811 PMID:25205116; strong (autosomal dominant, Labcorp Genetics (formerly Invitae)) PMID:25205116 PMID:25233904; moderate (autosomal dominant, G2P) PMID:25205116 PMID:25233904

Disease: dyskeratosis congenita, autosomal dominant 6
Identifier: MONDO:0014690
